Disease: episodic ataxia type 1
Species: Danio rerio
Database: Alliance of Genome Resources disease annotations
Description: An episodic ataxia that is characterized by periodic ataxia and frequent myokymic discharges, and has material basis in autosomal dominant inheritance of mutation in the potassium channel gene KCNA1.
Identifier: DOID:0050989
Synonyms: AEM; AEMK; EA1; EAM; episodic ataxia with myokymia; hereditary paroxysmal ataxia with neuromyotonia
Parent terms: is a Myokymia; is a episodic ataxia
Evidence codes: IEA electronic annotation

Associated genes (7):
- kcna1b (potassium voltage-gated channel subfamily A member 1b): implicated via orthology, IEA based on KCNA1 (Hsa), Kcna1 (Mmu), Kcna1 (Rno), Sh (Dme)
- kcna1a (potassium voltage-gated channel subfamily A member 1a): implicated via orthology, IEA based on KCNA1 (Hsa), Kcna1 (Mmu), Kcna1 (Rno), Sh (Dme)
- kcna10a (potassium voltage-gated channel subfamily A member 10a): implicated via orthology, IEA based on Sh (Dme)
- kcna2b (potassium voltage-gated channel subfamily A member 2b): implicated via orthology, IEA based on Sh (Dme)
- kcna4 (potassium voltage-gated channel subfamily A member 4): implicated via orthology, IEA based on Sh (Dme)
- kcna6a (potassium voltage-gated channel subfamily A member 6a): implicated via orthology, IEA based on Sh (Dme)
- kcna3a (potassium voltage-gated channel subfamily A member 3a): implicated via orthology, IEA based on Sh (Dme)
